Organism: Homo sapiens
Source: Harmonizome dataset dbGAP Gene-Trait Associations
Set type: trait
Association: gene-trait associations curated from genetic association studies
Measurement: genetic association by data aggregation from genome-wide association and other genetic association studies

Genes (10):
- RBL2 (RB transcriptional corepressor like 2)
- NRG3 (neuregulin 3)
- DLGAP1 (DLG associated protein 1)
- SGCZ (sarcoglycan zeta)
- TP63 (tumor protein p63)
- CACNA1C (calcium voltage-gated channel subunit alpha1 C)
- LAPTM4B (lysosomal protein transmembrane 4 beta)
- RNF130 (ring finger protein 130)
- PDE11A (phosphodiesterase 11A)
- SVIL (supervillin)

Gene list: Receptors, Tumor Necrosis Factor, Type II
disease cluster belonging to disease group cardiovascular (Genetic Association Database)
